# aptamer

Organism: Homo sapiens
Source: Harmonizome dataset GeneRIF Biological Term Annotations
Set type: biological term
Association: gene-biological term associations from literature-supported statements describing functions of genes
Measurement: association by literature curation

Genes (14):
- TNC (tenascin C)
- ID3 (inhibitor of DNA binding 3)
- F12 (coagulation factor XII)
- MUC1 (mucin 1, cell surface associated)
- IL6 (interleukin 6)
- LEF1 (lymphoid enhancer binding factor 1)
- NUCLEOLIN (nucleolin multifunctional protein)
- VEGFA (vascular endothelial growth factor A)
- ID1 (inhibitor of DNA binding 1)
- FOXH1 (forkhead box H1)
- F2 (coagulation factor II, thrombin)
- VWF (von Willebrand factor)
- ERBB2 (erb-b2 receptor tyrosine kinase 2)
- F9 (coagulation factor IX)
